aspartic-type endopeptidase activity
Dictyostelium discoideum, Gene Ontology annotations

Catalysis of the hydrolysis of internal, alpha-peptide bonds in a polypeptide chain by a mechanism in which a water molecule bound by the side chains of aspartic residues at the active center acts as a nucleophile.

Identifier: GO:0004190
Synonyms: aspartic endopeptidase activity
Parent terms: is a endopeptidase activity; is a aspartic-type peptidase activity
Child terms with annotated genes: aspartic endopeptidase activity, intramembrane cleaving (3)
Aspect: molecular function
Evidence codes: IBA biological aspect of ancestor; IEA electronic annotation

Genes annotated directly (2):
- ctsD (cathepsin D): enables, IEA; IBA
- ddi1 (ubiquitin-associated domain-containing protein): enables, IEA; IBA

Genes annotated directly: enables, IEA (23):
adamts, DDB_G0267306, DDB_G0267356, DDB_G0267362, DDB_G0267366, DDB_G0270722, DDB_G0270954, DDB_G0271456, DDB_G0276009, DDB_G0277063, DDB_G0277283, DDB_G0277581, DDB_G0279217, DDB_G0279453, DDB_G0279931, DDB_G0280521, DDB_G0281535, DDB_G0286503, DDB_G0287455, DDB_G0293164, DDB_G0294164, DDB_G0294228, DDB_G0294236

Further genes annotated to more specific terms (3):
DDB_G0292836 psenA psenB
